Disease: distal arthrogryposis type 2B1
Species: Danio rerio
Database: Alliance of Genome Resources disease annotations
Description: A distal arthrogryposis type 2B that has material basis in heterozygous mutation in the TNNI2 gene on chromosome 11p15.5.
Identifier: DOID:0111600
Synonyms: DA2B1; TNNI2-related condition
Parent terms: is a autosomal dominant disease; is a distal arthrogryposis type 2B
Evidence codes: IEA electronic annotation

Associated genes (6):
- tnni2a.1 (troponin I type 2a (skeletal, fast), tandem duplicate 1): implicated via orthology, IEA based on TNNI2 (Hsa)
- tnni2a.2 (troponin I type 2a (skeletal, fast), tandem duplicate 2): implicated via orthology, IEA based on TNNI2 (Hsa)
- tnni2a.3 (troponin I type 2a (skeletal, fast), tandem duplicate 3): implicated via orthology, IEA based on TNNI2 (Hsa)
- tnni2a.4 (troponin I type 2a (skeletal, fast), tandem duplicate 4): implicated via orthology, IEA based on TNNI2 (Hsa)
- tnni2b.1 (troponin I type 2b (skeletal, fast), tandem duplicate 1): implicated via orthology, IEA based on TNNI2 (Hsa)
- tnni2b.2 (troponin I type 2b (skeletal, fast), tandem duplicate 2): implicated via orthology, IEA based on TNNI2 (Hsa)
